Organism: Homo sapiens
Source: Enrichr library PFOCR Pathways 2023
Set type: genes read from a pathway figure of a published paper
Resource: https://pfocr.wikipathways.org/

Genes (10):
- CD36 (CD36 molecule (CD36 blood group))
- GPT (glutamic--pyruvic transaminase)
- GLS (glutaminase)
- GOT1 (glutamic-oxaloacetic transaminase 1)
- AHR (aryl hydrocarbon receptor)
- IDO1 (indoleamine 2,3-dioxygenase 1)
- SLC5A12 (solute carrier family 5 member 12)
- CIT (citron rho-interacting serine/threonine kinase)
- FOXP3 (forkhead box P3)
- ARG2 (arginase 2)

Gene list: PMC8050341 F3
Study: PMC8050341
